RTKN (Homo sapiens): relations recorded in curated interaction databases

RTKN interacts with ACOT11 (BioGRID) [PMID 33961781]; ADO (BioGRID) [PMID 33961781]; AGAP1 (IntAct/BioGRID) [PMID 27173435]; AKAP13 (BioGRID) [PMID 19696020]; ANAPC15 (IntAct/BioGRID) [PMID 26496610]; ANKRD34A (IntAct/BioGRID) [PMID 27173435]; APP (BioGRID) [PMID 21832049]; B4GALT2 (BioGRID) [PMID 33961781]; BCAM (BioGRID) [PMID 35831314]; BICD2 (BioGRID) [PMID 28718761]; CAMSAP2 (IntAct/BioGRID) [PMID 27173435]; CAPZB (BioGRID) [PMID 35271311]; CBY1 (IntAct/BioGRID) [PMID 27173435]; CDC25B (IntAct/BioGRID) [PMID 27173435]; CDC25C (IntAct/BioGRID) [PMID 27173435]; CDK16 (IntAct/BioGRID) [PMID 27173435]; CGN (IntAct/BioGRID) [PMID 27173435]; CLASRP (BioGRID) [PMID 33961781]; CUL3 (BioGRID) [PMID 35563538]; DCLK1 (IntAct/BioGRID) [PMID 27173435]; DENND1A (IntAct/BioGRID) [PMID 27173435]; DENND4A (IntAct/BioGRID) [PMID 27173435]; DENND4C (IntAct/BioGRID) [PMID 27173435]; DEPDC1B (IntAct/BioGRID) [PMID 27173435]; DNAI2 (BioGRID) [PMID 33961781].
RTKN interacts with EEF1AKMT3 (BioGRID) [PMID 33961781]; EGLN3 (BioGRID) [PMID 26972000]; EIF4E2 (IntAct/BioGRID) [PMID 27173435]; ESR2 (BioGRID) [PMID 29509190]; FAM110A (IntAct/BioGRID) [PMID 27173435]; FAM110B (IntAct/BioGRID) [PMID 27173435]; FAM53C (IntAct/BioGRID) [PMID 27173435]; FEM1A (BioGRID) [PMID 33961781]; GAB2 (IntAct/BioGRID) [PMID 27173435]; GIGYF1 (IntAct/BioGRID) [PMID 27173435]; GIGYF2 (IntAct/BioGRID) [PMID 27173435]; GOPC (HPRD) [PMID 16646955]; HDAC4 (IntAct/BioGRID) [PMID 27173435]; HDAC7 (IntAct/BioGRID) [PMID 27173435]; INPP5E (IntAct/BioGRID) [PMID 27173435]; KCTD3 (IntAct/BioGRID) [PMID 27173435]; KIF13B (IntAct/BioGRID) [PMID 27173435]; KIF1B (IntAct/BioGRID) [PMID 27173435]; KIF1C (IntAct/BioGRID) [PMID 27173435]; KLHDC3 (BioGRID) [PMID 33961781]; KSR1 (IntAct/BioGRID) [PMID 27173435]; LARP1 (IntAct/BioGRID) [PMID 27173435]; LIMA1 (IntAct/BioGRID) [PMID 27173435]; LPIN3 (IntAct/BioGRID) [PMID 27173435]; LRFN1 (IntAct/BioGRID) [PMID 27173435].
RTKN interacts with LY86 (BioGRID) [PMID 33961781]; MAGI1 (IntAct/BioGRID) [PMID 27173435]; MAP1LC3A (BioGRID) [PMID 19696020]; MAP3K21 (IntAct/BioGRID) [PMID 27173435]; MAPKAP1 (IntAct/BioGRID) [PMID 27173435]; MAST3 (IntAct/BioGRID) [PMID 27173435]; MELK (IntAct/BioGRID) [PMID 27173435]; MFHAS1 (IntAct/BioGRID) [PMID 29513927]; NAA30 (BioGRID) [PMID 33961781]; NADK (IntAct/BioGRID) [PMID 27173435]; NAV1 (IntAct/BioGRID) [PMID 27173435]; NF1 (IntAct/BioGRID) [PMID 27173435]; NSUN5P1 (BioGRID) [PMID 33961781]; OSBPL6 (IntAct/BioGRID) [PMID 27173435]; PARP1 (BioGRID) [PMID 35013556]; PHLDB2 (IntAct/BioGRID) [PMID 27173435]; PLEKHA4 (BioGRID) [PMID 31091453]; PLEKHA5 (IntAct/BioGRID) [PMID 27173435]; PLEKHA7 (IntAct/BioGRID) [PMID 27173435]; PPM1H (IntAct/BioGRID) [PMID 27173435]; PTPN13 (IntAct/BioGRID) [PMID 27173435]; PTPN14 (IntAct/BioGRID) [PMID 27173435]; RAB11FIP2 (IntAct/BioGRID) [PMID 27173435]; RAC1 (IntAct) [PMID 18256687]; RAC2 (HPRD) [PMID 12516569].
RTKN interacts with RALGPS2 (IntAct/BioGRID) [PMID 27173435]; RASAL2 (IntAct/BioGRID) [PMID 27173435]; RHOA (BIND/IntAct/DIP/BioGRID/HPRD) [PMID 8662891, 10648558, 12593858, 12879077, 14749388, 15075243 and 19 more]; RHOB (BioGRID) [PMID 34079125, 34187934]; RHOC (IntAct/BioGRID/HPRD) [PMID 8662891, 28514442, 33961781]; RPTOR (IntAct/BioGRID) [PMID 27173435]; RTN4R (BIND) [PMID 15694321]; SH3PXD2A (IntAct/BioGRID) [PMID 27173435]; SH3RF3 (IntAct/BioGRID) [PMID 27173435]; SIPA1L1 (IntAct/BioGRID) [PMID 27173435]; SMURF1 (BIND/HPRD) [PMID 15761153]; SORBS3 (IntAct) [PMID 19294487]; SRGAP2 (IntAct/BioGRID) [PMID 27173435]; SRSF12 (IntAct/BioGRID) [PMID 27173435]; STARD13 (IntAct/BioGRID) [PMID 27173435]; SULT1C4 (BioGRID) [PMID 33961781]; SYDE1 (IntAct/BioGRID) [PMID 27173435]; TANC2 (IntAct/BioGRID) [PMID 27173435]; TAX1BP3 (BioGRID/HPRD) [PMID 10940294, 33961781]; TESK2 (IntAct/BioGRID) [PMID 27173435]; TGFBR1 (BIND/HPRD) [PMID 15761153]; TIAM1 (IntAct/BioGRID) [PMID 27173435]; TLCD3B (BioGRID) [PMID 33961781]; TMEM147 (BioGRID) [PMID 33961781]; TRMT61B (BioGRID) [PMID 33961781].
RTKN interacts with USP21 (IntAct/BioGRID) [PMID 27173435]; XPO1 (BioGRID) [PMID 26673895]; YWHAB (IntAct/BioGRID) [PMID 24255178, 36931259]; YWHAE (IntAct/BioGRID) [PMID 36931259]; YWHAG (IntAct/BioGRID) [PMID 36931259]; YWHAH (IntAct/BioGRID) [PMID 36931259]; YWHAQ (IntAct/BioGRID) [PMID 36931259]; YWHAZ (IntAct/BioGRID) [PMID 36931259]; ZBTB21 (IntAct/BioGRID) [PMID 27173435]; ZNF638 (IntAct/BioGRID) [PMID 27173435]; ZRANB1 (BioGRID) [PMID 35944360].